Organism: Mus musculus
Source: Gene Ontology annotations
Aspect: biological process
Evidence codes: IMP mutant phenotype

Genes annotated directly (1):
- Abi3bp (ABI family member 3 binding protein): involved in, IMP PMID:25296984

Further genes annotated to more specific terms (16):
- Bmp4 (bone morphogenetic protein 4)
- Nkx2-5 (NK2 homeobox 5)
- Trpv1 (transient receptor potential cation channel, subfamily V, member 1)
- Dhx36 (DEAH-box helicase 36)
- Nrg1 (neuregulin 1)
- Myocd (myocardin)
- Tgfb1 (transforming growth factor, beta 1)
- Gper1 (G protein-coupled estrogen receptor 1)
- Tbx5 (T-box 5)
- Efnb2 (ephrin B2)
- Tgfb2 (transforming growth factor, beta 2)
- Gsk3b (glycogen synthase kinase 3 beta)
- Kat2a (K(lysine) acetyltransferase 2A)
- Arrb2 (arrestin, beta 2)
- Wnt3a (WNT family member 3A)
- Mef2c (myocyte enhancer factor 2C)

GO term: positive regulation of cardiocyte differentiation
Any process that activates or increases the frequency, rate or extent of cardiocyte differentiation.
Identifier: GO:1905209
Synonyms: positive regulation of cardiac cell differentiation; positive regulation of heart cell differentiation; up regulation of cardiac cell differentiation; up regulation of cardiocyte differentiation; up regulation of heart cell differentiation; up-regulation of cardiac cell differentiation
Parent terms: is a positive regulation of cell differentiation; is a positive regulation of multicellular organismal process; is a regulation of cardiocyte differentiation
Regulates: positively regulates cardiocyte differentiation
Child terms with annotated genes: positive regulation of cardioblast differentiation (4); positive regulation of cardiac vascular smooth muscle cell differentiation (1); positive regulation of cardiac muscle cell differentiation (11)
